# rna polymerase iii type 3 promoter dna binding

Organism: Homo sapiens
Source: Harmonizome dataset GO Molecular Function Annotations 2015
Set type: molecular function

Interacting selectively and non-covalently with a region of DNA that is a part of a type 3 promoter that controls transcription by RNA polymerase III. A type 3 Pol III promoter is composed of elements upstream of the transcription start site, including a TATA box. The human U6 snRNA gene has a type 3 promoter. Type 3 Pol III promoters have not been observed in S. cerevisiae. (Gene Ontology, GO_0001032)

Genes (3):
- MAF1 (MAF1 negative regulator of RNA polymerase III)
- MTOR (mechanistic target of rapamycin kinase)
- RPTOR (regulatory associated protein of MTOR complex 1)

Link: http://amigo.geneontology.org/amigo/term/GO:0001032
